Organism: Homo sapiens
Source: DSigDB
Evidence: approved drug, ChEMBL activity

Targets (2):
- ABCC1 (ATP binding cassette subfamily C member 1 (ABCC1 blood group))
- ABCB1 (ATP binding cassette subfamily B member 1)

Compound: VERAPAMIL
